Transcription factor: HOXA9 (homeobox A9)
Species: Homo sapiens
Database: TFLink, small-scale evidence

Targets (11):
- ARHGEF1 (Rho guanine nucleotide exchange factor 1): inferred by curator [TRRUST]; PMID 29087512, 17379095
- CDH15 (cadherin 15): inferred by curator [TRRUST]; PMID 29087512, 25023983
- CDH3 (cadherin 3): inferred by curator [TRRUST]; PMID 29087512, 25023983
- ID2 (inhibitor of DNA binding 2): inferred by curator [TRRUST]; PMID 29087512, 20565746
- MYCN (MYCN proto-oncogene, bHLH transcription factor): inferred by curator [TRRUST]; PMID 29087512, 21261500
- NFKB1 (nuclear factor kappa B subunit 1): chromatin immunoprecipitation assay, inferred by curator [GTRD, TRRUST]; PMID 18068911, 29087512, 27924024
- POMK (protein O-mannose kinase): inferred by curator [TRED]; PMID 17202159
- RELA (RELA proto-oncogene, NF-kB subunit): inferred by curator [TRRUST]; PMID 18068911, 29087512
- SELE (selectin E): inferred by curator [TRRUST]; PMID 22269951, 29087512
- SHOX (SHOX homeobox): inferred by curator [TRRUST]; PMID 29087512, 23028966
- VCAM1 (vascular cell adhesion molecule 1): inferred by curator [TRRUST]; PMID 22269951, 29087512
